# PMC10157141-Table 1.docx-0-PDK1 PDK1

Organism: Homo sapiens
Source: Enrichr library Rummagene kinases
Set type: gene sets mined from supplementary tables of open-access papers
Resource: https://rummagene.com/

Genes (20):
- PRKAG1 (protein kinase AMP-activated non-catalytic subunit gamma 1)
- RALB (RAS like proto-oncogene B)
- PIN1 (peptidylprolyl cis/trans isomerase, NIMA-interacting 1)
- PPP1CA (protein phosphatase 1 catalytic subunit alpha)
- PLCB1 (phospholipase C beta 1)
- PLCG1 (phospholipase C gamma 1)
- PIKFYVE (phosphoinositide kinase, FYVE-type zinc finger containing)
- PRKAR2A (protein kinase cAMP-dependent type II regulatory subunit alpha)
- PFN1 (profilin 1)
- PIK3R3 (phosphoinositide-3-kinase regulatory subunit 3)
- PLA2G12A (phospholipase A2 group XIIA)
- PTEN (phosphatase and tensin homolog)
- RIPK1 (receptor interacting serine/threonine kinase 1)
- PITX2 (paired like homeodomain 2)
- RAF1 (Raf-1 proto-oncogene, serine/threonine kinase)
- PRKCB (protein kinase C beta)
- RAC1 (Rac family small GTPase 1)
- PPP2R1B (protein phosphatase 2 scaffold subunit Abeta)
- PRKAA2 (protein kinase AMP-activated catalytic subunit alpha 2)
- PTPN11 (protein tyrosine phosphatase non-receptor type 11)

Study: PMC10157141
